Organism: Candida albicans SC5314
Source: Gene Ontology annotations
Aspect: biological process
Evidence codes: IBA biological aspect of ancestor

Genes annotated directly (1):
- CAALFM_C406370CA (uncharacterized protein): involved in, IBA

GO term: borate transport
The directed movement of borate into, out of or within a cell, or between cells, by means of some agent such as a transporter or pore. Borate is the anion (BO3)3-; boron is a group 13 element, with properties which are borderline between metals and non-metals.
Identifier: GO:0046713
Parent terms: is a inorganic anion transport
